Organism: Mus musculus
Source: RegNetwork

Targets (142):
- Foxo3 (forkhead box O3)
- Prom1 (prominin 1)
- Cul2 (cullin 2)
- Fn1 (fibronectin 1)
- Bhlhe40 (basic helix-loop-helix family, member e40)
- Rorc (RAR-related orphan receptor gamma)
- Sumo1 (small ubiquitin-like modifier 1)
- Arnt2 (aryl hydrocarbon receptor nuclear translocator 2)
- Gbe1 (1,4-alpha-glucan branching enzyme 1)
- Hdac3 (histone deacetylase 3)
- Txn1 (thioredoxin 1)
- Cxcr4 (C-X-C motif chemokine receptor 4)
- Bcl2 (B cell leukemia/lymphoma 2)
- Tff3 (trefoil factor 3, intestinal)
- Pdgfa (platelet derived growth factor, alpha)
- Vegfd (vascular endothelial growth factor D)
- Cxcl12 (C-X-C motif chemokine ligand 12)
- Cygb (cytoglobin)
- Egln2 (egl-9 family hypoxia-inducible factor 2)
- Eno1 (enolase 1, alpha non-neuron)
- Il23r (interleukin 23 receptor)
- Vhl (von Hippel-Lindau tumor suppressor)
- Hkdc1 (hexokinase domain containing 1)
- Os9 (amplified in osteosarcoma)
- Nkx3-1 (NK3 homeobox 1)
- Ldha (lactate dehydrogenase A)
- Npas2 (neuronal PAS domain protein 2)
- Nras (Nras proto-oncogene, GTPase)
- LOC100048117
- Gapdh (glyceraldehyde-3-phosphate dehydrogenase)
- Il17a (interleukin 17A)
- Angpt1 (angiopoietin 1)
- Hes6 (hairy and enhancer of split 6)
- Epx (eosinophil peroxidase)
- Plod1 (procollagen-lysine, 2-oxoglutarate 5-dioxygenase 1)
- Stat3 (signal transducer and activator of transcription 3)
- Trf (transferrin)
- Trp53 (transformation related protein 53)
- Epo (erythropoietin)
- Rbfox3 (RNA binding protein, fox-1 homolog (C. elegans) 3)
- mmu-miR-322-5p
- Vegfc (vascular endothelial growth factor C)
- Crebbp (CREB binding protein)
- Hmox1 (heme oxygenase 1)
- Tnf (tumor necrosis factor)
- Senp2 (SUMO/sentrin specific peptidase 2)
- Bid (BH3 interacting domain death agonist)
- Egln3 (egl-9 family hypoxia-inducible factor 3)
- Pfkl (phosphofructokinase, liver, B-type)
- Il17ra (interleukin 17 receptor A)
- Tgfb2 (transforming growth factor, beta 2)
- Serpine1 (serine (or cysteine) peptidase inhibitor, clade E, member 1)
- Pgf (placental growth factor)
- Tfrc (transferrin receptor)
- Ppara (peroxisome proliferator activated receptor alpha)
- Ncoa6 (nuclear receptor coactivator 6)
- Rbx1 (ring-box 1)
- Tgfb3 (transforming growth factor, beta 3)
- Egf (epidermal growth factor)
- Ca9 (carbonic anhydrase 9)
- Plaur (plasminogen activator, urokinase receptor)
- Tgfb1 (transforming growth factor, beta 1)
- Ncoa3 (nuclear receptor coactivator 3)
- Ube2d1 (ubiquitin-conjugating enzyme E2D 1)
- Krt19 (keratin 19)
- Tlx3 (T cell leukemia, homeobox 3)
- Aldoa (aldolase A, fructose-bisphosphate)
- Slc2a1 (solute carrier family 2 (facilitated glucose transporter), member 1)
- Hk3 (hexokinase 3)
- Timp1 (tissue inhibitor of metalloproteinase 1)
- P4hb (prolyl 4-hydroxylase, beta polypeptide)
- Mmp2 (matrix metallopeptidase 2)
- Rbx1-ps (ring-box 1, pseudogene)
- Ccn2 (cellular communication network factor 2)
- Pdgfb (platelet derived growth factor subunit B)
- Abcb1b (ATP-binding cassette, sub-family B member 1B)
- Pdk1 (pyruvate dehydrogenase kinase, isoenzyme 1)
- Notch1 (notch 1)
- Eno1b (enolase 1B, retrotransposed)
- Foxa2 (forkhead box A2)
- Med1 (mediator complex subunit 1)
- Smad3 (SMAD family member 3)
- Mtor (mechanistic target of rapamycin kinase)
- Tbl1xr1 (Tbl1x/y related 1)
- Bax (BCL2-associated X protein)
- Krt18 (keratin 18)
- Pfkfb4 (6-phosphofructo-2-kinase/fructose-2,6-biphosphatase 4)
- Egln1 (egl-9 family hypoxia-inducible factor 1)
- Smarcd3 (SWI/SNF related BAF chromatin remodeling complex subunit D3)
- Pfkfb1 (6-phosphofructo-2-kinase/fructose-2,6-biphosphatase 1)
- LOC100042025
- Ptgfr (prostaglandin F receptor)
- Ltbr (lymphotoxin B receptor)
- Angpt2 (angiopoietin 2)
- Cdkn1b (cyclin dependent kinase inhibitor 1B)
- Mapk14 (mitogen-activated protein kinase 14)
- Tek (TEK receptor tyrosine kinase)
- P4ha1 (procollagen-proline, 2-oxoglutarate 4-dioxygenase (proline 4-hydroxylase), alpha 1 polypeptide)
- Tgs1 (trimethylguanosine synthase 1)
- Hif1an (hypoxia-inducible factor 1, alpha subunit inhibitor)
- Edn1 (endothelin 1)
- Hk2 (hexokinase 2)
- Ctsd (cathepsin D)
- Hif3a (hypoxia inducible factor 3, alpha subunit)
- Ddit4 (DNA-damage-inducible transcript 4)
- Tgfa (transforming growth factor alpha)
- Nos3 (nitric oxide synthase 3, endothelial cell)
- Pfkfb3 (6-phosphofructo-2-kinase/fructose-2,6-biphosphatase 3)
- Itgb2 (integrin beta 2)
- Dcx (doublecortin)
- Tsga10 (testis specific 10)
- Pgk1 (phosphoglycerate kinase 1)
- Nos2 (nitric oxide synthase 2, inducible)
- Prkce (protein kinase C, epsilon)
- Eloc (elongin C)
- Hk1 (hexokinase 1)
- Flt1 (FMS-like tyrosine kinase 1)
- Ppargc1a (peroxisome proliferative activated receptor, gamma, coactivator 1 alpha)
- Eno2 (enolase 2, gamma neuronal)
- Hsd3b1 (hydroxy-delta-5-steroid dehydrogenase, 3 beta- and steroid delta-isomerase 1)
- Cdkn1a (cyclin dependent kinase inhibitor 1A)
- Vegfb (vascular endothelial growth factor B)
- Angpt4 (angiopoietin 4)
- Septin9 (septin 9)
- Pfkfb2 (6-phosphofructo-2-kinase/fructose-2,6-biphosphatase 2)
- Nppa (natriuretic peptide type A)
- Plod2 (procollagen lysine, 2-oxoglutarate 5-dioxygenase 2)
- Krt14 (keratin 14)
- Bmal1 (basic helix-loop-helix ARNT like 1)
- Map2k4 (mitogen-activated protein kinase kinase 4)
- Vegfa (vascular endothelial growth factor A)
- Elob (elongin B)
- Rxra (retinoid X receptor alpha)
- Nr1d1 (nuclear receptor subfamily 1, group D, member 1)
- Casp9 (caspase 9)
- Arnt (aryl hydrocarbon receptor nuclear translocator)
- mmu-miR-322-3p
- Retnla (resistin like alpha)
- Avp (arginine vasopressin)
- Eno3 (enolase 3, beta muscle)
- Trp53-ps (transformation related protein 53, pseudogene)
- Ep300 (E1A binding protein p300)

Regulator: Hif1a (hypoxia inducible factor 1, alpha subunit)
